# Artenimol

Organism: Homo sapiens
Source: DSigDB
Evidence: PubChem bioassay activity

Targets (3):
- AR (androgen receptor): AR Potency (uM) 0.438128 uM; Ratio Potency (uM) 0.495824 uM; Potency 0.5354 uM
- ESR1 (estrogen receptor 1): Ratio Potency (uM) 0.477156 uM; Potency 9.5205 uM
- TDP1 (tyrosyl-DNA phosphodiesterase 1): Potency 0.0411 uM; Potency 0.0944 uM
